influenza A
Rattus norvegicus, Rat Genome Database disease ontology annotations

A viral infectious disease that results in infection, located in respiratory tract, has material basis in Influenza virus A, which are transmitted by droplet spread of oronasal secretions during coughing, sneezing, or talking from an infected person. It is a highly contagious disease that has symptom chills, has symptom fever, has symptom sore throat, has symptom runny nose, has symptom muscle pains, has symptom severe headache, has symptom cough, and has symptom weakness. Because type A influenza viruses mutate quickly, creating new strains from one flu season to the next., past flu vaccinations will not prevent infection from a new strain.

Identifier: DOID:9000371
Synonyms: Influenza caused by Influenza A virus; Influenza due to Influenza A virus
Parent terms: is a Human Influenza
Evidence codes: ISO sequence orthology

Genes annotated directly (18):
- Atm (ATM serine/threonine kinase): exacerbates, ISO PMID:31509427
- Btk (Bruton tyrosine kinase): ameliorates, ISO PMID:29516781
- Duox1 (dual oxidase 1): ISO PMID:24888898
- Duox2 (dual oxidase 2): severity, ISO PMID:25751630; ISO PMID:28936773; ISO PMID:29556357
- Ifih1 (interferon induced with helicase C domain 1): ISO PMID:25751630
- Il21 (interleukin 21): ISO PMID:25251568
- Il27 (interleukin 27): ISO PMID:22343630
- Map3k8 (mitogen-activated protein kinase kinase kinase 8): exacerbates, ISO PMID:26241898
- Mapk8 (mitogen-activated protein kinase 8): ameliorates, ISO PMID:22514650
- Marco (macrophage receptor with collagenous structure): ameliorates, ISO PMID:21562316
- Mavs (mitochondrial antiviral signaling protein): disease progression, ISO PMID:27438481
- Mir146a (microRNA 146a): ameliorates, ISO PMID:30611999
- Mx1 (MX dynamin like GTPase 1): ameliorates, ISO PMID:1371172; ISO PMID:30696001; ISO PMID:30945621; 1 more
- Plac8 (placenta associated 8): ISO PMID:32639988
- Ppia (peptidylprolyl isomerase A): ameliorates, ISO PMID:27354005
- Rig1 (RNA sensor RIG-1): ISO PMID:25751630
- Ripk3 (receptor-interacting serine-threonine kinase 3): exacerbates, ISO PMID:27321907; ISO PMID:32200799 | susceptibility, ISO PMID:28410401
- Stat2 (signal transducer and activator of transcription 2): exacerbates, ISO PMID:30337919
